Organism: Escherichia coli K-12
Source: Gene Ontology annotations
Aspect: biological process
Evidence codes: IMP mutant phenotype

Genes annotated directly (1):
- narK: involved in, IMP PMID:2668029

GO term: nitrate catabolic process
The chemical reactions and pathways resulting in the breakdown of nitrates, inorganic or organic salts and esters of nitric acid.
Identifier: GO:0043602
Synonyms: nitrate disassimilation; nitrate dissimilation
Parent terms: is a catabolic process; is a nitrate metabolic process
